Organism: Homo sapiens
Source: Harmonizome dataset HMDB Metabolites of Enzymes
Set type: metabolite
Association: protein-metabolite associations by manual literature curation
Measurement: association by literature curation

Genes (80):
- PIK3CG (phosphatidylinositol-4,5-bisphosphate 3-kinase catalytic subunit gamma)
- PLCE1 (phospholipase C epsilon 1)
- ATP8B2 (ATPase phospholipid transporting 8B2)
- PLCXD1 (phosphatidylinositol specific phospholipase C X domain containing 1)
- PLCH2 (phospholipase C eta 2)
- PLEKHA8 (pleckstrin homology domain containing A8)
- PIK3CA (phosphatidylinositol-4,5-bisphosphate 3-kinase catalytic subunit alpha)
- CAVIN2 (caveolae associated protein 2)
- PTDSS1 (phosphatidylserine synthase 1)
- PIGS (phosphatidylinositol glycan anchor biosynthesis class S)
- PITPNC1 (phosphatidylinositol transfer protein cytoplasmic 1)
- PIGV (phosphatidylinositol glycan anchor biosynthesis class V)
- PITPNM2 (phosphatidylinositol transfer protein membrane associated 2)
- PLCB2 (phospholipase C beta 2)
- PIP4P1 (phosphatidylinositol-4,5-bisphosphate 4-phosphatase 1)
- PIK3CB (phosphatidylinositol-4,5-bisphosphate 3-kinase catalytic subunit beta)
- PLSCR4 (phospholipid scramblase 4)
- PLCH1 (phospholipase C eta 1)
- ATP11C (ATPase phospholipid transporting 11C (ATP11C blood group))
- PLCXD3 (phosphatidylinositol specific phospholipase C X domain containing 3)
- PIGY (phosphatidylinositol glycan anchor biosynthesis class Y)
- PIGN (phosphatidylinositol glycan anchor biosynthesis class N)
- PIGH (phosphatidylinositol glycan anchor biosynthesis class H)
- PIGO (phosphatidylinositol glycan anchor biosynthesis class O)
- PISD (phosphatidylserine decarboxylase)
- PIGZ (phosphatidylinositol glycan anchor biosynthesis class Z (Gwada blood group))
- ATP8A2 (ATPase phospholipid transporting 8A2)
- PIGA (phosphatidylinositol glycan anchor biosynthesis class A)
- PTDSS2 (phosphatidylserine synthase 2)
- PIK3CD (phosphatidylinositol-4,5-bisphosphate 3-kinase catalytic subunit delta)
- PLA1A (phospholipase A1 member A)
- ATP8B1 (ATPase phospholipid transporting 8B1)
- PLCB4 (phospholipase C beta 4)
- ATP8B4 (ATPase phospholipid transporting 8B4 (putative))
- PLCG2 (phospholipase C gamma 2)
- PLCD1 (phospholipase C delta 1)
- INPPL1 (inositol polyphosphate phosphatase like 1)
- PLSCR3 (phospholipid scramblase 3)
- PIP4P2 (phosphatidylinositol-4,5-bisphosphate 4-phosphatase 2)
- PIGX (phosphatidylinositol glycan anchor biosynthesis class X)
- ATP8B3 (ATPase phospholipid transporting 8B3)
- PLSCR1 (phospholipid scramblase 1)
- PLSCR2 (phospholipid scramblase 2)
- TPTE2 (transmembrane phosphoinositide 3-phosphatase and tensin homolog 2)
- ATP10A (ATPase phospholipid transporting 10A (putative))
- PLCG1 (phospholipase C gamma 1)
- PLCB1 (phospholipase C beta 1)
- PIGU (phosphatidylinositol glycan anchor biosynthesis class U)
- ACAP1 (ArfGAP with coiled-coil, ankyrin repeat and PH domains 1)
- PIGT (phosphatidylinositol glycan anchor biosynthesis class T)
- PIGC (phosphatidylinositol glycan anchor biosynthesis class C)
- PIGB (phosphatidylinositol glycan anchor biosynthesis class B)
- PLCXD2 (phosphatidylinositol specific phospholipase C X domain containing 2)
- PITPNM1 (phosphatidylinositol transfer protein membrane associated 1)
- ATP10B (ATPase phospholipid transporting 10B (putative))
- PTEN (phosphatase and tensin homolog)
- PIGQ (phosphatidylinositol glycan anchor biosynthesis class Q)
- ATP8A1 (ATPase phospholipid transporting 8A1)
- PLCB3 (phospholipase C beta 3)
- PREX1 (phosphatidylinositol-3,4,5-trisphosphate dependent Rac exchange factor 1)
- PLSCR5 (phospholipid scramblase family member 5)
- PIGW (phosphatidylinositol glycan anchor biosynthesis class W)
- PLTP (phospholipid transfer protein)
- PIK3C3 (phosphatidylinositol 3-kinase catalytic subunit type 3)
- ASAP1 (ArfGAP with SH3 domain, ankyrin repeat and PH domain 1)
- PLCZ1 (phospholipase C zeta 1)
- PITPNB (phosphatidylinositol transfer protein beta)
- ATP9A (ATPase phospholipid transporting 9A)
- PIGG (phosphatidylinositol glycan anchor biosynthesis class G (EMM blood group))
- PIGF (phosphatidylinositol glycan anchor biosynthesis class F)
- PLCD4 (phospholipase C delta 4)
- PIGM (phosphatidylinositol glycan anchor biosynthesis class M)
- ATP11A (ATPase phospholipid transporting 11A)
- PITPNA (phosphatidylinositol transfer protein alpha)
- PLCD3 (phospholipase C delta 3)
- PIGL (phosphatidylinositol glycan anchor biosynthesis class L)
- ATP11B (ATPase phospholipid transporting 11B (putative))
- PITPNM3 (PITPNM family member 3)
- INPP5D (inositol polyphosphate-5-phosphatase D)
- ATP10D (ATPase phospholipid transporting 10D (putative))

Gene set: PIP2(18:0/16:2(9Z,12Z))
Link: http://www.hmdb.ca/metabolites/HMDB10061
